# metalloendopeptidase inhibitor activity (GO:0008191)

Organism: Homo sapiens
Source: miEAA, GO Annotations indirect mature

microRNAs (118):
- hsa-miR-200c-3p
- hsa-miR-183-5p
- hsa-miR-4289
- hsa-miR-8485
- hsa-miR-613
- hsa-miR-548d-3p
- hsa-miR-32-5p
- hsa-miR-6871-5p
- hsa-miR-19a-5p
- hsa-miR-17-3p
- hsa-miR-21-5p
- hsa-miR-195-5p
- hsa-miR-26b-5p
- hsa-miR-548j-3p
- hsa-miR-103a-3p
- hsa-miR-106a-5p
- hsa-miR-4662b
- hsa-miR-548h-3p
- hsa-miR-10a-5p
- hsa-miR-548am-3p
- hsa-miR-548x-3p
- hsa-miR-181a-5p
- hsa-miR-4647
- hsa-miR-20a-5p
- hsa-miR-302b-5p
- hsa-miR-299-5p
- hsa-miR-548ae-3p
- hsa-miR-6134
- hsa-miR-29b-2-5p
- hsa-miR-1293
- hsa-miR-6893-5p
- hsa-miR-4643
- hsa-miR-562
- hsa-miR-7847-3p
- hsa-miR-205-3p
- hsa-miR-4471
- hsa-miR-17-5p
- hsa-miR-6838-5p
- hsa-miR-6745
- hsa-miR-4481
- hsa-miR-1294
- hsa-miR-374b-5p
- hsa-miR-618
- hsa-miR-548ah-3p
- hsa-miR-548t-3p
- hsa-miR-124-3p
- hsa-miR-363-5p
- hsa-miR-15b-3p
- hsa-miR-8059
- hsa-miR-1292-5p
- hsa-miR-335-5p
- hsa-miR-5586-3p
- hsa-miR-1271-5p
- hsa-miR-6880-5p
- hsa-miR-503-5p
- hsa-miR-548bb-3p
- hsa-miR-190a-3p
- hsa-miR-548z
- hsa-miR-548c-3p
- hsa-miR-548aq-3p
- hsa-let-7e-5p
- hsa-miR-548aj-3p
- hsa-miR-4426
- hsa-miR-4524b-5p
- hsa-miR-148b-3p
- hsa-miR-6808-5p
- hsa-miR-181b-5p
- hsa-miR-92b-3p
- hsa-miR-16-5p
- hsa-miR-519c-3p
- hsa-miR-410-3p
- hsa-miR-7854-3p
- hsa-miR-519a-3p
- hsa-miR-92a-3p
- hsa-miR-15b-5p
- hsa-miR-4789-3p
- hsa-miR-302d-5p
- hsa-miR-222-3p
- hsa-miR-409-3p
- hsa-miR-4768-3p
- hsa-miR-3138
- hsa-miR-548aa
- hsa-miR-18b-5p
- hsa-miR-6894-5p
- hsa-miR-497-5p
- hsa-miR-25-3p
- hsa-miR-646
- hsa-miR-8071
- hsa-miR-603
- hsa-miR-221-3p
- hsa-miR-4693-3p
- hsa-miR-429
- hsa-miR-4722-5p
- hsa-miR-96-5p
- hsa-miR-424-5p
- hsa-miR-135b-5p
- hsa-miR-182-5p
- hsa-miR-423-5p
- hsa-miR-590-5p
- hsa-miR-548ap-3p
- hsa-miR-301a-3p
- hsa-miR-5192
- hsa-miR-765
- hsa-miR-766-5p
- hsa-miR-940
- hsa-miR-548ac
- hsa-miR-30c-2-3p
- hsa-miR-3714
- hsa-miR-3922-5p
- hsa-miR-377-3p
- hsa-miR-1-3p
- hsa-miR-7154-3p
- hsa-miR-3941
- hsa-miR-4524a-5p
- hsa-miR-4745-5p
- hsa-miR-373-3p
- hsa-miR-519d-3p
- hsa-miR-15a-5p
